Organism: Drosophila melanogaster
Source: Gene Ontology annotations
Aspect: biological process
Evidence codes: ISS sequence or structural similarity

Genes annotated directly (2):
- GNBP-like3 (GNBP-like 3): involved in, ISS
- CG12780 (uncharacterized protein): involved in, ISS

Further genes annotated to more specific terms (3):
- Dscam1 (Down syndrome cell adhesion molecule 1)
- GNBP3 (Gram-negative bacteria binding protein 3)
- PGRP-SD (Peptidoglycan recognition protein SD)

GO term: detection of biotic stimulus
The series of events in which a biotic stimulus, one caused or produced by a living organism, is received and converted into a molecular signal.
Identifier: GO:0009595
Parent terms: is a response to biotic stimulus; is a detection of stimulus
Child terms with annotated genes: detection of external biotic stimulus (3)
